# Dental pulp stem cell, Molar

Organism: Homo sapiens
Source: CellMarker 2.0
Tissue: Molar
Condition: normal

Marker genes (2):
- STRO-1: experiment (PMID 21238804)
- MCAM (melanoma cell adhesion molecule): reported as CD146; experiment (PMID 21238804)

Cell Ontology: CL:0000034
Papers: Zinc chloride for odontogenesis of dental pulp stem cells via metallothionein up-regulation. Journal of endodontics 2011 (PMID 21238804)
